Gene set: C10orf32
Species: Homo sapiens
Database: Harmonizome dataset Pathway Commons Protein-Protein Interactions
Description: chromosome 10 open reading frame 32.  (NCBI Entrez Gene Database, 119032)
Link: http://www.ncbi.nlm.nih.gov/gene/119032
Set type: interacting protein
Association: protein-protein associations from low-throughput or high-throughput protein-protein interaction data
Measurement: association by data aggregation

Genes (45):
HNRNPA2B1, DYNLL1, H2BC17, HNRNPH1, H2BC13, H2AC13, NRF1, H2AC4, H2BC26, H2BC9, NEFH, H2AC12, BLOC1S1, HNRNPAB, H2BC1, UBC, HNRNPH2, H2BC7, H2BC5, H2BC21, H2BC3, H2BC15, H2AC6, H4C6, H2BC14,
HNRNPH3, H2BC12, BORCS5, H2BC18, HNRNPF, HNRNPA1L2, H2AC20, H2BC11, H2AC14, PIP, FUS, H2BC12L, HNRNPA1, H2AC25, H2AC7, H2AC19, MIB2, H2AJ, EDC4, RPL22
